Organism: Gallus gallus
Source: Gene Ontology annotations
Aspect: molecular function
Evidence codes: IBA biological aspect of ancestor; IEA electronic annotation; ISS sequence or structural similarity

Genes annotated directly (1):
- GTDC1 (glycosyltransferase like domain containing 1): enables, IEA; IBA; ISS

GO term: tRNA-queuosine(34) beta-mannosyltransferase activity
Catalysis of the reaction: GDP-alpha-D-mannose + queuosine34 in tRNA(Asp) = GDP + H+ + O-4''-alpha-D-mannosylqueuosine34 in tRNA(Asp).
Identifier: GO:0016438
Parent terms: is a mannosyltransferase activity; is a catalytic activity, acting on a tRNA
